# down Rapamycin vs Ctrl Exp2 MEFs (Mouse) [21659605]

Organism: Mus musculus
Source: Enrichr library SILAC Phosphoproteomics
Set type: proteins whose phosphorylation changes after a perturbation
Resource: http://amp.pharm.mssm.edu/lib/keacommandline.jsp

Genes (649):
Map4, Fxr1, Eif4g1, Eif4ebp1, Hspa12b, Mepce, G3bp2, Arhgef2, Bcl9l, Zmynd8, Mast4, Atrx, Zc3hc1, Aspscr1, Hmgn1, Polr2a, Zfp521, Fhod1, Kmt2a, Prpf4b, Fam114a1, Thrap3, Tsc22d4, Samd4, Akt1s1,
Macf1, Map3k7, Ighmbp2, Rgs3, Ppan, Slc16a3, Ranbp2, BC016423, Lsm14a, Slc7a6os, Chd4, Mapk1, Ttc7b, Arl14ep, Cbx3, Hdac7, Smpd3, Nisch, Hspb8, Baz1b, Prrc2b, Mast2, Gm11223, Phldb1, Cdh11,
Hnrnpul2, Esf1, Riok2, Dock7, Apbb2, C78339, Ankrd50, Pphln1, Osbp, Ppp6r3, Smarca4, Trappc10, Ncor2, Dpysl3, Washc2, Tfip11, Rhbdf1, Rnps1, Asap2, Kat5, Mfap1b, Pbx2, Slf2, Trip12, Usp15,
Pcyt1a, Marchf7, Invs, Gtf2f1, Tmpo, Sbno1, Traf4, Lmnb1, Emg1, Carhsp1, Irf2bp2, Mrgbp, Ints11, Syde2, Aven, Ccdc88a, Hnrnpf, Sf1, Eif3b, Cdc42ep1, Kat7, Wwc2, Srsf11, Zfyve19, Foxp1,
Gpalpp1, Plekha7, Pkp4, Ssr1, Ehmt2, Rbm15, Ubr5, Raver1, Mdc1, Ctps2, Snrnp27, Gprc5a, Hdgfl2, Zswim8, Tns3, Pacsin2, Taf9, Pabir1, Piezo1, Scaf1, Bod1l, Steap1, Ahdc1, Scrib, Pcif1,
Srpk1, Crtc1, Zc3h14, Nfia, Rnf113a1, Flnc, Dnajc2, Sh3pxd2a, Morc2a, Wiz, Nolc1, Mprip, Lyst, Helb, Acin1, Jade1, Ehbp1, Cpd, Myrf, Myc, Cdk12, Tbc1d10b, Nectin2, AI846148, Nup98,
Ptpn21, Pkp2, Champ1, Il1rapl2, Ubap2l, Pacs1, Arid1b, Borcs6, Ybx3, Brd8, Anp32a, Taf3, Atxn2l, Srsf7, Dennd1a, Smarcc1, Dpysl2, Gtf2i, Ralgapa1, Rps6ka1, Cep55, Nsfl1c, Syap1, Prkd3, Spag9,
Kif3a, Lmna, Arhgap17, Caml, Jun, Pgam1, Ndrg2, Sh3bp4, Zcchc8, Mid1ip1, Prkd1, Ccnl1, Naca, Acd, Septin7, Psen1, Itprid2, Pawr, Dvl3, Aebp2, Lca5, Irs2, Xpo6, Clcc1, Ptges3,
Ubr4, Irf2bpl, Ddx21, Tbc1d4, Pds5b, Raph1, Snx2, Arhgap29, Skic2, Nhsl3, Akap13, Mef2d, Zfp687, Yeats2, Plekha6, Rasal2, Shroom4, Bnip3, Pank1, Akap12, Ctps1, Cdk11b, Mpdz, Swi5, Rplp1,
Rbm39, Add3, Bud13, Nfic, Mef2a, Larp6, Svil, Nifk, Pbrm1, Fbxo42, Spata13, Glb1l, Rnf20, Sptan1, Sgta, Bclaf1, Myod1, Ezh2, Comt, Atf7, Sipa1, Zzz3, Tbc1d1, Tjp1, Farp1,
Tfe3, Ppp6r1, Rprd2, Mcm9, Map2, Sipa1l1, Myo9b, Rps6ka3, Smtnl2, Exosc5, Pcdh7, Rtn4, Dcp1a, Tektl1, Pdxdc1, Patl1, Rb1cc1, Otub1, Med13, Madd, Prkra, Tanc1, Clk3, Senp3, Cdr2,
Zmym4, Zfp318, Dnaaf1, Eef2, Rfc1, Ahnak2, Ppig, Zfpm2, Specc1l, Pgrmc1, Specc1, Actl6a, Sap30, Nfib, Mpp2, Limch1, Kpna3, Prkab2, Limk2, Git2, Virma, Kdm2a, Nop14, Eif4ebp2, Fcnb,
Kif13b, Mapk7, Nsd2, Phf6, ODZ2, Nav1, Mphosph10, Xpc, Pakap, Uba1, Saal1, Dbn1, Bcl7b, Purb, Bnip3l, Phf14, Lrrfip2, Hnrnpul1, Fmr1, Zfp516, Lbr, Rin2, Aak1, Trio, Hirip3,
Pdlim4, Mtfr1l, Camsap1, Mtss1, Cbx5, Araf, Srrm2, Tfeb, Acss2, Uso1, Junb, Nfatc2ip, Sel1l3, Or51a25, Znrf2, AU040829, Cnot4, Wt1, Nop53, Exoc7, Slc12a4, Fxr2, Ugdh, Phf10, Samhd1,
Jund, Ncoa5, Plekhg3, Kif1a, AIM1, Dab2ip, Cep170, Ccm2, Pkn1, Fzr1, Bcl10, Dnm1, Trp53bp1, Sptbn1, Sf3b1, Trim33, Mybbp1a, Gatad2b, Rcc2, Cul4b, Zc3h13, Cxadr, Arhgap11a, Top2b, Tcea1,
Hmga1, Nucleolin, Eef1d, Ticrr, Zcrb1, Eif5, Phc2, Mycbp2, Foxd4, Plec, Map1a, Srcap, Usp36, Plcb4, Ier3, Cdt1, Utp18, Uprt, Synpo, Nfix, Dvl2, Cldn15, Limk1, Etv6, Erf,
Sltm, Nipbl, Trmt1, Mapk3, Nup153, Zc3h18, Map1b, Shroom2, Foxk1, Hnrnpu, Zc3hav1, Msl3, Anapc1, Prpf40a, Rplp2, Grb10, Raf1, Supt3, Hdac2, Mki67, Anks1, Rpl13, Tns1, Rgl3, Ranbp10,
Afap1, Tmf1, Dock11, Utp15, Aplf, Errfi1, Tcof1, Reep2, Ctnna1, Sec24d, Mettl16, Kars1, Fundc1, Npm1, Ppfibp1, Abcf1, Zhx2, Plekha5, Tjp2, Als2, Nek9, Arhgef11, Zfp644, Eps8, Nop56,
Acaca, Rplp0, Git1, Zbtb21, Pdcd11, Ahnak, Bag6, Larp1, Ranbp3, Prpf38a, Epb41l1, Arhgap21, LOC100046298, Pum2, Pgrmc2, Sva, Taf1, Dlgap5, Trim28, Kdm5a, BC033915, Nfya, Rps6ka4, Pcm1, Npm3,
Eef1b2, Cavin2, Dnttip2, Ccdc6, Egfr, Phactr4, Tinf2, Usp32, Srbd1, Rcor1, Fcho2, Cdk5rap2, Prrc2a, Canx, Lsp1, Foxo3, Chd3, Spata6, Adamts4, Tacc2, Cobll1, Ptov1, Magi1, Mcl1, Tomm70a,
Cnot12, Pom121, Ercc6l, Clk4, Arhgap35, Eif3g, Actb, Ddx54, Aff4, Tut7, Dip2b, Crtc3, Ndrg1, Flt4, Senp7, Ncapd2, Cep131, Uvrag, Ftsj3, Bcl7c, Sfswap, Xrn2, Smarcc2, Arhgap5, Phrf1,
Gtpbp1, Itsn2, Bad, Kif1b, Retreg3, Map4k4, Stxbp5, Crb1, Arid1a, Fam117b, Pdlim5, Tln1, Cdc23, Meaf6, Stk11, U2surp, Usp20, Kri1, G3bp1, Rbsn, Ppp1r14b, Rffl, Ralbp1, Dennd2b, Chaf1a,
Brwd1, Septin9, Plpp6, Sec62, Ppp1r2, Wdr24, Marcks, Afdn, Ankrd17, Dgcr8, Vcp, Clasp1, Irf3, Arhgap28, Phldb2, Nmd3, Add1, Gbf1, Ep400, Sh3rf1, Cttnbp2nl, Prrc2c, Magea14, Cgn, Klhl25,
Dab2, Gapvd1, Foxk2, Tra2b, 5031439G07Rik, Sbf1, Pcnt, Pbx1, Exoc1, Zc3h4, Gpatch8, Ociad1, Mybl2, Rbm25, Caap1, Vamp4, Cd34, Pi4kb, Mars1, Fgd1, Prmt2ip, Hdac1, Snx8, Dennd4c, Lig1,
Atn1, AU014645, Nedd4, Mrtfa, Ctnnd1, Bin1, Cbx8, Sec31a, Pdzd8, Stil, Ankrd34b, Ibtk, Prkab1, Pml, Lmo7, Zfand5, Kank1, Zranb2, Srrm1, Pxn, Cdk13, Ranbp1, Fosl2, Zeb1, Tars1,
Palld, 2310033P09Rik, Vsx1, Melk, Mast3, Glcci1, Bltp3a, Lemd3, Cast, Ubxn1, Eppk1, Rreb1, Smn1, Pabir2, Gmip, Ube2o, Baiap2l1, Niban1, Nrk, Sash1, Cog3, Prr5, Nucks1, Tex2

Study: PMID:21659605
